# anterior commissure morphogenesis

Organism: Canis lupus familiaris
Source: Gene Ontology annotations
Aspect: biological process
Evidence codes: IEA electronic annotation

Generation of a long process of a CNS neuron, that carries efferent (outgoing) action potentials from the cell body in one half of the cerebral cortex towards target cells in the contralateral half. This axonal process is a member of those that make up the anterior commissure, a small midline fiber tract that lies at the anterior end of the corpus callosum.

Genes annotated directly (2):
- NFIB (nuclear factor I B): involved in, IEA
- DRAXIN (dorsal inhibitory axon guidance protein): involved in, IEA

Identifier: GO:0021960
Parent terms: is a central nervous system projection neuron axonogenesis; part of telencephalon development
